# ACVR2B (activin A receptor type 2B)

Organism: Homo sapiens
Source: KEA3, PhosphoNetworks.rawKSI library
Content: substrates found on protein microarrays (PhosphoNetworks)

Substrates (132):
ANKS1A, ASAP2, ASAP3, ASCC1, ASCC3, ASPSCR1, ATF6, BFAR, BMX, BRD3, C19orf25, CAMKK1, CBX1, CCDC25, CCM2, CCNQ, CENPS, CHGB, CKM, CRIP2, CSDC2, CSDE1, CSRP1, CSRP3, CTTN,
DIS3L, EGFR, EIF4A3, EIF4B, EIF4H, ERCC6L, ETF1, ETS1, EXOSC1, EXOSC7, FHL2, FIP1L1, GADD45A, GLRX2, GPBP1L1, HCLS1, HMGA1, HOXA1, HPCAL1, IL17B, IRF3, KHDC4, KHDRBS2, KHDRBS3, KLF12,
LAS1L, LIG1, LRRFIP1, MAGEB6, MAPKAP1, MDM2, MDM4, MEIS2, MITF, MLX, MPP1, MRPL10, MTA1, MYNN, NAP1L1, NCBP2, NMRAL1, NUDT3, NUP133, OTUD7B, PAGE4, PAXBP1, PCBP2, PCM1, PDS5A,
PHAX, POLR2J2, PPIE, PPP1R13L, PRDX1, PRKACA, PRKAR1A, PRKCB, PSMA6, PSPC1, PTBP1, R3HDM2, RAP1A, RBM17, RBM38, RBM4B, RBPMS, RIPK3, RUVBL2, RXRG, SARS1, SFMBT1, SLC4A1AP, SMPX, SNRNP70,
SNUPN, SOX10, SPAG7, SRRM3, SRSF1, SRXN1, SUCLG1, TBX20, TDP2, TERF2IP, THUMPD1, TIA1, TP53, TRIM26, TRIP10, TSC22D4, UBA2, UBE2A, UBE2C, UBE2L3, UBXN1, XPA, XPO1, XRCC4, ZAP70,
ZC3H7A, ZCCHC8, ZHX1, ZNF428, ZNF765, ZNF784, ZYX
